Disease: maxillary sinusitis
Species: Danio rerio
Database: Alliance of Genome Resources disease annotations
Description: A sinusitis which involves infection of maxillary sinuses that causes pain or pressure over the cheeks just below the eyes, tooth ache, and headache.
Identifier: DOID:2051
Parent terms: is a sinusitis
Evidence codes: IEA electronic annotation

Associated genes (1):
- irak4 (interleukin 1 receptor associated kinase 4): implicated via orthology, IEA based on IRAK4 (Hsa)
